obsolete branched-chain alpha-keto acid dehydrogenase activity
Danio rerio, ZFIN single-gene phenotypes, by affected structure or process

OBSOLETE. Catalysis of the reaction: [a branched-chain alpha-keto acid] + CoA + NAD+ = [a branched-chain acyl-CoA] + CO2 + NADH. This enzyme system catalyzes the oxidative decarboxylation of branched-chain alpha-keto acids derived from L-leucine, L-isoleucine, and L-valine to branched-chain acyl-CoAs.

Identifier: GO:0047101
Aspect: molecular function

Genes whose perturbation gives this phenotype (1):
- dldh (dihydrolipoamide dehydrogenase): (decreased occurrence) dldh<cri3/cri3> (AB) ZDB-PUB-240821-5
